Organism: Homo sapiens
Source: Harmonizome dataset GO Biological Process Annotations 2015
Set type: biological process

Genes (116):
ALDH5A1, ATP5F1A, ATP5F1B, ATP5F1C, ATP5F1D, ATP5F1E, ATP5MC1, ATP5MC2, ATP5MC3, ATP5ME, ATP5MF, ATP5MG, ATP5PB, ATP5PD, ATP5PF, ATP5PO, BDNF, COQ7, COQ9, COX10, COX15, COX4I1, COX5A, COX5B, COX6A1,
COX6B1, COX6C, COX7A2L, COX7B, COX7C, COX8A, COXFA4, CYC1, CYCS, DLD, DMAC2L, ETFA, ETFB, ETFDH, MECP2, MT-ATP6, MT-ATP8, MT-CO1, MT-CO2, MT-CO3, MT-CYB, MT-ND1, MT-ND2, MT-ND3, MT-ND4,
MT-ND4L, MT-ND5, MT-ND6, MYBBP1A, NDUFA1, NDUFA10, NDUFA11, NDUFA12, NDUFA13, NDUFA2, NDUFA3, NDUFA5, NDUFA6, NDUFA7, NDUFA8, NDUFA9, NDUFAB1, NDUFAF1, NDUFAF2, NDUFB1, NDUFB10, NDUFB11, NDUFB2, NDUFB3, NDUFB4,
NDUFB5, NDUFB6, NDUFB7, NDUFB8, NDUFB9, NDUFC1, NDUFC2, NDUFC2-KCTD14, NDUFS1, NDUFS2, NDUFS3, NDUFS4, NDUFS5, NDUFS6, NDUFS7, NDUFS8, NDUFV1, NDUFV2, NDUFV3, PINK1, PPARGC1A, SCO2, SDHA, SDHAF2, SDHB,
SDHC, SDHD, SNCA, SOD2, TAFAZZIN, UCP1, UCP2, UCP3, UQCR10, UQCR11, UQCRB, UQCRC1, UQCRC2, UQCRFS1, UQCRH, UQCRQ

Gene set: respiratory electron transport chain
A process in which a series of electron carriers operate together to transfer electrons from donors such as NADH and FADH2 to any of several different terminal electron acceptors to generate a transmembrane electrochemical gradient. (Gene Ontology, GO_0022904)
Link: http://amigo.geneontology.org/amigo/term/GO:0022904
